# GOBP_ADHESION_OF_SYMBIONT_TO_HOST

Organism: Homo sapiens
Source: MSigDB 2026.2.Hs, GO biological process

adhesion of symbiont to host

Members (15):
ACE2 BPIFA1 CD209 CLEC4M DPP4 GAS6 HSP90AB1 ICAM1 INHBB LRRC15 LTF MUC5B NECTIN2 SCARB1 TMPRSS2

Exact source: GO:0044406
